Organism: Sus scrofa
Source: Gene Ontology annotations
Aspect: molecular function
Evidence codes: IEA electronic annotation; ISS sequence or structural similarity

Genes annotated directly (1):
- LEPR: enables, IEA; ISS

GO term: leptin receptor activity
Combining with the fat-cell specific hormone leptin and transmitting the signal from one side of the membrane to the other to initiate a change in cell activity.
Identifier: GO:0038021
Parent terms: is a cytokine receptor activity
